Organism: Drosophila melanogaster
Source: Alliance of Genome Resources disease annotations
Evidence codes: IEA electronic annotation

Associated genes (1):
- Rx (Retinal Homeobox): implicated via orthology, IEA based on RAX (Hsa)

Disease: syndromic microphthalmia 16
An isolated microphthalmia that is characterized by bilateral severe microphthalmia or anophthalmia with variable presence of midline defects, including cleft lip and palate, absence of frontal and/or sphenoidal sinuses, and absent pituitary gland and that has material basis in compound heterozygous mutation in the RAX gene on chromosome 18q21.
Identifier: DOID:0060842
Synonyms: isolated microphthalmia 3; MCOP3; RAX-related condition
Parent terms: is a autosomal recessive disease; is a syndromic microphthalmia; is a isolated microphthalmia
